Organism: Homo sapiens
Source: Harmonizome dataset DISEASES Text-mining Gene-Disease Association Evidence Scores
Set type: disease
Association: gene-disease associations from automated text-mining of biomedical literature
Measurement: association by text-mining

Genes (143):
- THPO (thrombopoietin)
- MPL (MPL proto-oncogene, thrombopoietin receptor)
- ITGA2B (integrin subunit alpha 2b)
- ITGB3 (integrin subunit beta 3)
- PSMG3 (proteasome assembly chaperone 3)
- ADAMTS13 (ADAM metallopeptidase with thrombospondin type 1 motif 13)
- CD4 (CD4 molecule)
- CD79A (CD79a molecule)
- POU2F3 (POU class 2 homeobox 3)
- ITGA2 (integrin subunit alpha 2)
- PIGG (phosphatidylinositol glycan anchor biosynthesis class G (EMM blood group))
- FOXG1 (forkhead box G1)
- VWF (von Willebrand factor)
- NAAA (N-acylethanolamine acid amidase)
- F8 (coagulation factor VIII)
- PPBP (pro-platelet basic protein)
- LSS (lanosterol synthase)
- PSMG4 (proteasome assembly chaperone 4)
- CD40LG (CD40 ligand)
- SERPINB6 (serpin family B member 6)
- HPSE2 (heparanase 2 (inactive))
- TNFSF13B (TNF superfamily member 13b)
- RHOD (ras homolog family member D)
- FCGR2C (Fc gamma receptor IIc (gene/pseudogene))
- RHD (Rh blood group D antigen)
- PIGA (phosphatidylinositol glycan anchor biosynthesis class A)
- GATA3 (GATA binding protein 3)
- CD19 (CD19 molecule)
- IL18BP (interleukin 18 binding protein)
- MYH9 (myosin heavy chain 9)
- F3 (coagulation factor III, tissue factor)
- TBX21 (T-box transcription factor 21)
- SELP (selectin P)
- EPSTI1 (epithelial stromal interaction 1)
- HP (haptoglobin)
- ATP12A (ATPase H+/K+ transporting non-gastric alpha2 subunit)
- ATP4A (ATPase H+/K+ transporting subunit alpha)
- HPR (haptoglobin-related protein)
- IFNA2 (interferon alpha 2)
- IFRD1 (interferon related developmental regulator 1)
- DDX42 (DEAD-box helicase 42)
- GP1BB (glycoprotein Ib platelet subunit beta)
- KEL (Kell metallo-endopeptidase (Kell blood group))
- CD52 (CD52 molecule)
- PLAC8 (placenta associated 8)
- FOXP3 (forkhead box P3)
- POMP (proteasome maturation protein)
- TRIM37 (tripartite motif containing 37)
- INTS8 (integrator complex subunit 8)
- IGHV4-39 (immunoglobulin heavy variable 4-39)
- IL11 (interleukin 11)
- PIGM (phosphatidylinositol glycan anchor biosynthesis class M)
- SIGLEC7 (sialic acid binding Ig like lectin 7)
- CD40 (CD40 molecule)
- SYK (spleen associated tyrosine kinase)
- FCGR2A (Fc gamma receptor IIa)
- DNMT3B (DNA methyltransferase 3 beta)
- POMC (proopiomelanocortin)
- RHCE (Rh blood group CcEe antigens)
- CD80 (CD80 molecule)
- GP1BA (glycoprotein Ib platelet subunit alpha)
- IFNA1 (interferon alpha 1)
- HLA-A (major histocompatibility complex, class I, A)
- FASLG (Fas ligand)
- NCAM1 (neural cell adhesion molecule 1)
- PROS1 (protein S)
- GRB2 (growth factor receptor bound protein 2)
- IL2 (interleukin 2)
- DEFA3 (defensin alpha 3)
- F2 (coagulation factor II, thrombin)
- CBLIF (cobalamin binding intrinsic factor)
- TGFB1 (transforming growth factor beta 1)
- ALB (albumin)
- CT45A1 (cancer/testis antigen family 45 member A1)
- HGS (hepatocyte growth factor-regulated tyrosine kinase substrate)
- HLA-C (major histocompatibility complex, class I, C)
- CD96 (CD96 molecule)
- PF4 (platelet factor 4)
- DNMT3A (DNA methyltransferase 3 alpha)
- IL18 (interleukin 18)
- GP9 (glycoprotein IX platelet)
- CTPS1 (CTP synthase 1)
- DNASE1L3 (deoxyribonuclease 1L3)
- IFI27 (interferon alpha inducible protein 27)
- IL6 (interleukin 6)
- FCGR2B (Fc gamma receptor IIb)
- CD5 (CD5 molecule)
- SMARCAL1 (SNF2 related chromatin remodeling annealing helicase 1)
- IGLV9-49 (immunoglobulin lambda variable 9-49)
- SBF2 (SET binding factor 2)
- CD34 (CD34 molecule)
- CR1 (complement C3b/C4b receptor 1 (Knops blood group))
- GATA2 (GATA binding protein 2)
- RAN (RAN, member RAS oncogene family)
- APOH (apolipoprotein H)
- IL2RA (interleukin 2 receptor subunit alpha)
- CD36 (CD36 molecule (CD36 blood group))
- CCNC (cyclin C)
- CD86 (CD86 molecule)
- MBD1 (methyl-CpG binding domain protein 1)
- CD3G (CD3 gamma subunit of T-cell receptor complex)
- IL3 (interleukin 3)
- IGKV3-20 (immunoglobulin kappa variable 3-20)
- IFNG (interferon gamma)
- GP6 (glycoprotein VI platelet)
- KAT8 (lysine acetyltransferase 8)
- BCAM (basal cell adhesion molecule (Lutheran blood group))
- SLCO2B1 (solute carrier organic anion transporter family member 2B1)
- HOXB4 (homeobox B4)
- THBD (thrombomodulin)
- IL2RB (interleukin 2 receptor subunit beta)
- INSC (INSC spindle orientation adaptor protein)
- UST (uronyl 2-sulfotransferase)
- CD72 (CD72 molecule)
- AIRE (autoimmune regulator)
- SH3BP2 (SH3 domain binding protein 2)
- ALPG (alkaline phosphatase, germ cell)
- ALPP (alkaline phosphatase, placental)
- ALPL (alkaline phosphatase, biomineralization associated)
- IL1RN (interleukin 1 receptor antagonist)
- IL4 (interleukin 4)
- CYS1 (cystin 1)
- RNF112 (ring finger protein 112)
- CD69 (CD69 molecule)
- LCK (LCK proto-oncogene, Src family tyrosine kinase)
- BCO1 (beta-carotene oxygenase 1)
- SLC16A2 (solute carrier family 16 member 2)
- UBIAD1 (UbiA prenyltransferase domain containing 1)
- ADH5 (alcohol dehydrogenase 5 (class III), chi polypeptide)
- AGO2 (argonaute RISC catalytic component 2)
- MT3 (metallothionein 3)
- FKBP5 (FKBP prolyl isomerase 5)
- TNF (tumor necrosis factor)
- SLC3A2 (solute carrier family 3 member 2)
- ABCG8 (ATP binding cassette subfamily G member 8)
- ABCG5 (ATP binding cassette subfamily G member 5)
- PDLIM7 (PDZ and LIM domain 7)
- C3 (complement C3)
- SERPING1 (serpin family G member 1)
- CD55 (CD55 molecule (Cromer blood group))
- CD59 (CD59 molecule (CD59 blood group))
- SERPINC1 (serpin family C member 1)
- ISG20 (interferon stimulated exonuclease gene 20)

Gene set: primary thrombocytopenia
